Organism: Homo sapiens
Source: IntOGen compendium of mutational cancer drivers

Drivers (8):
- MEN1 (menin 1): activating, (16% of 38 samples, HARTWIG_WGS_LUNG_2023)
- ARID1A (AT-rich interaction domain 1A): loss of function, (8% of 38 samples, HARTWIG_WGS_LUNG_2023)
- NF1 (neurofibromin 1): loss of function, (5% of 38 samples, HARTWIG_WGS_LUNG_2023)
- ATR (ATR checkpoint kinase): activating, (5% of 38 samples, HARTWIG_WGS_LUNG_2023)
- MYO5A (myosin VA): activating, (5% of 38 samples, HARTWIG_WGS_LUNG_2023)
- PML (PML nuclear body scaffold): loss of function, (5% of 38 samples, HARTWIG_WGS_LUNG_2023)
- SF3B1 (splicing factor 3b subunit 1): activating, (11% of 38 samples, HARTWIG_WGS_LUNG_2023)
- EIF1AX (eukaryotic translation initiation factor 1A X-linked): activating, (8% of 38 samples, HARTWIG_WGS_LUNG_2023)

Gene list: Driver genes in LUNG
Parent terms: is a Cancer driver genes, all tumour types
